Disease: episodic ataxia
Species: Caenorhabditis elegans
Database: Alliance of Genome Resources disease annotations
Description: A hereditary ataxia characterized by sporadic bouts of ataxia with or without continuous muscle movement.
Identifier: DOID:963
Synonyms: hereditary episodic ataxia
Parent terms: is a hereditary ataxia
Child terms with annotated genes: episodic ataxia type 1 (1); episodic ataxia type 2 (1); episodic ataxia type 5 (2); episodic ataxia type 6 (1)
Evidence codes: IEA electronic annotation

Associated genes (2):
- ccb-2 (SH3 domain-containing protein): implicated via orthology, IEA based on CACNB4 (Hsa)
- ccb-1 (Guanylate kinase/L-type calcium channel beta subunit domain-containing protein): implicated via orthology, IEA based on CACNB4 (Hsa)

Further genes annotated to more specific terms (3):
- unc-2 (Voltage-dependent calcium channel type A subunit alpha-1)
- shk-1 (Potassium voltage-gated channel protein shk-1)
- glt-4 (Amino acid transporter;Putative sodium-dependent excitatory amino acid transporter glt-4)
